Organism: Mus musculus
Source: Mouse Genome Informatics, Mammalian Phenotype annotations of single-gene genotypes

Genes whose perturbation gives this phenotype (127):
- Aadac (arylacetamide deacetylase): Aadac<em1(IMPC)Mbp>/Aadac<em1(IMPC)Mbp>
- Aif1l (allograft inflammatory factor 1-like): Aif1l<tm1b(EUCOMM)Wtsi>/Aif1l<tm1b(EUCOMM)Wtsi>
- Angpt2 (angiopoietin 2): Angpt2<em1(IMPC)Mbp>/Angpt2<em1(IMPC)Mbp>
- Araf (Araf proto-oncogene, serine/threonine kinase): Araf<tm1Mmc>/Araf<tm1Mmc> PMID:8805280; Araf<tm1Mmc>/Y PMID:8805280
- Arhgap5 (Rho GTPase activating protein 5): Arhgap5<tm1Jset>/Arhgap5<tm1Jset> PMID:12015964
- Atm (ataxia telangiectasia mutated): Atm<tm1Bal>/Atm<tm1Bal> PMID:8843194; Atm<tm1Led>/Atm<tm1Led> PMID:8917548; Atm<tm1Mfl>/Atm<tm1Mfl> PMID:11389091
- Bad (BCL2-associated agonist of cell death): Bad<tm1Meg>/Bad<tm1Meg> PMID:12431371
- Bcl11a (BCL11 transcription factor A): Bcl11a<tm1Ngc>/Bcl11a<tm1Ngc> PMID:12717432
- Bcl2 (B cell leukemia/lymphoma 2): Bcl2<tm1Sjk>/Bcl2<tm1Sjk> PMID:8402909; Bcl2<tm1Tsu>/Bcl2<tm1Tsu> PMID:7812968
- Bcl6 (B cell leukemia/lymphoma 6): Bcl6<tm1Rdf>/Bcl6<tm1Rdf> PMID:9171827; Bcl6<tm2Rdf>/Bcl6<tm2Rdf> PMID:9171827
- Brd2 (bromodomain containing 2): Brd2<em1(IMPC)Wtsi>/Brd2<em1(IMPC)Wtsi>
- Cacnb4 (calcium channel, voltage-dependent, beta 4 subunit): Cacnb4<lh>/Cacnb4<lh> PMID:5037658
- Ccnb2 (cyclin B2): Ccnb2<tm1Thnt>/Ccnb2<tm1Thnt> PMID:9539739
- Ccnd3 (cyclin D3): Ccnd3<tm1Pisc>/Ccnd3<tm1Pisc> PMID:23079656; Ccnd3<tm1.1(Ccnd2)Iaai>/Ccnd3<tm1.1(Ccnd2)Iaai> PMID:23079656
- Cd247 (CD247 antigen): Cd247<tm1Mhu>/Cd247<tm1Mhu> PMID:8223495
- Cd3e (CD3 antigen, epsilon polypeptide): Cd3e<m1Btlr>/Cd3e<m1Btlr>
- Cdk6 (cyclin dependent kinase 6): Cdk6<tm2.1Phin>/Cdk6<tm2.1Phin> PMID:21508411; Cdk6<tm4.1Phin>/Cdk6<tm4.1Phin> PMID:21508411
- Chd7 (chromodomain helicase DNA binding protein 7): Chd7<Gt(RRR136)Byg>/Chd7<+> PMID:19855134
- Col10a1 (collagen, type X, alpha 1): Col10a1<tm1Bhr>/Col10a1<tm1Bhr> PMID:10811836
- Col4a2 (collagen, type IV, alpha 2): Col4a2<em1(IMPC)Wtsi>/Col4a2<em1(IMPC)Wtsi>
- Crip3 (cysteine-rich protein 3): Crip3<tm1Mjb>/Crip3<tm1Mjb> PMID:11713292
- Crx (cone-rod homeobox): Crx<em1(IMPC)Ccpcz>/Crx<em1(IMPC)Ccpcz>
- Ctc1 (CTS telomere maintenance complex component 1): Ctc1<tm1.1Schg>/Ctc1<tm1.1Schg> PMID:22531781
- Cux1 (cut-like homeobox 1): Cux1<tm1Rhsc>/Cux1<tm1Rhsc> PMID:11739170
- Cyp1a: Cyp1a<tm1Dwn>/Cyp1a<tm1Dwn> PMID:17560947
- Cyp1a1 (cytochrome P450, family 1, subfamily a, polypeptide 1): Cyp1a1<tm1.1Dwn>/Cyp1a1<tm1.1Dwn> PMID:17560947
- Dagla (diacylglycerol lipase, alpha): Dagla<tm1a(EUCOMM)Wtsi>/Dagla<tm1a(EUCOMM)Wtsi>
- Dck (deoxycytidine kinase): Dck<memi>/Dck<memi> PMID:22407915
- Dip2c (disco interacting protein 2 homolog C): Dip2c<em1(IMPC)Tcp>/Dip2c<+>
- Dnase2a (deoxyribonuclease II alpha): Dnase2a<tm1Osa>/Dnase2a<tm1Osa> PMID:12524536
- Dnmt3b (DNA methyltransferase 3B): Dnmt3b<tm7Enl>/Dnmt3b<tm7Enl> PMID:16501171; Dnmt3b<tm6Enl>/Dnmt3b<tm6Enl> PMID:16501171; Dnmt3b<tm1Enl>/Dnmt3b<tm6Enl> PMID:16501171; 1 more
- Ecscr (endothelial cell surface expressed chemotaxis and apoptosis regulator): Ecscr<tm1.1(KOMP)Vlcg>/Ecscr<tm1.1(KOMP)Vlcg>
- Enpp1 (ectonucleotide pyrophosphatase/phosphodiesterase 1): Enpp1<em1(IMPC)Ccpcz>/Enpp1<em1(IMPC)Ccpcz>
- Eya2 (EYA transcriptional coactivator and phosphatase 2): Eya2<tm2Px>/Eya2<tm2Px> PMID:33715274
- Fads2 (fatty acid desaturase 2): Fads2<tm1Mtna>/Fads2<tm1Mtna> PMID:19351970
- Fbrsl1 (fibrosin-like 1): Fbrsl1<em1(IMPC)Tcp>/Fbrsl1<em1(IMPC)Tcp>
- Fbxw16 (F-box and WD-40 domain protein 16): Fbxw16<em1(IMPC)Ccpcz>/Fbxw16<+>
- Fgf10 (fibroblast growth factor 10): Fgf10<tm1Ska>/Fgf10<tm1Ska> PMID:11062007
- Fnip1 (folliculin interacting protein 1): Fnip1<em1(IMPC)Ccpcz>/Fnip1<+>
- Foxn1 (forkhead box N1): Foxn1<tm1Nrm>/Foxn1<tm1Nrm> PMID:14528302; Foxn1<nu>/Foxn1<+> PMID:6698273; Foxn1<tm1.1Cbln>/Foxn1<tm1Tbo> PMID:22072979
- Foxp3 (forkhead box P3): Foxp3<sf>/Y PMID:2053595
- Fus (fused in sarcoma): Fus<Gt(U3NeoSV1)HO14Ggh>/Fus<Gt(U3NeoSV1)HO14Ggh> PMID:10655065
- Gabpa (GA repeat binding protein, alpha): Gabpa<Gt(XH074)Byg>/Gabpa<Gt(XH074)Byg> PMID:15361867
- Gdap1 (ganglioside-induced differentiation-associated-protein 1): Gdap1<tm2b(KOMP)Wtsi>/Gdap1<tm2b(KOMP)Wtsi>
- Gfi1 (growth factor independent 1 transcription repressor): Gfi1<tm1.1Wep>/Gfi1<tm1.1Wep> PMID:17116877
- Gulo (gulonolactone (L-) oxidase): Gulo<sfx>/Gulo<sfx> PMID:11062347
- Hectd3 (HECT domain E3 ubiquitin protein ligase 3): Hectd3<tm1(NCOM)Cmhd>/Hectd3<tm1(NCOM)Cmhd>
- Hells (helicase, lymphoid specific): Hells<tm1Kmu>/Hells<tm1Kmu> PMID:10781083; Hells<tm1Rarc>/Hells<tm1Rarc> PMID:15105378
- Hoxb9 (homeobox B9): Hoxb9<tm1Mrc>/Hoxb9<tm1Mrc> PMID:9013929
- Hps6 (HPS6, biogenesis of lysosomal organelles complex 2 subunit 3): Hps6<em1(IMPC)Tcp>/Hps6<em1(IMPC)Tcp>
- Htra2 (HtrA serine peptidase 2): Htra2<tm1Jdo>/Htra2<tm1Jdo> PMID:15509788
- Ikbkg (inhibitor of kappaB kinase gamma): Ikbkg<tm1Mka>/Ikbkg<+> PMID:10911991
- Il2rg (interleukin 2 receptor, gamma chain): Il2rg<tm1Sug>/Y PMID:8562967; Il2rg<tm1Wjl>/Y PMID:7697543
- Il7 (interleukin 7): Il7<tm1Dnax>/Il7<tm1Dnax> PMID:7699333; Il7<hlb368>/Il7<hlb368> PMID:17179092
- Il7r (interleukin 7 receptor): Il7r<tm1Iku>/Il7r<tm1Iku> PMID:8692964
- Inpp5d (inositol polyphosphate-5-phosphatase D): Inpp5d<el20>/Inpp5d<el20> PMID:21421839
- Jak1 (Janus kinase 1): Jak1<tm1Rds>/Jak1<tm1Rds> PMID:9590172
- Jak3 (Janus kinase 3): Jak3<tm1Ljb>/Jak3<tm1Ljb> PMID:7481767; Jak3<bfy>/Jak3<bfy>; Jak3<M1Pgrs>/Jak3<M1Pgrs> PMID:22363534; 1 more
- Jmjd6 (jumonji domain containing 6): Jmjd6<tm1Gbf>/Jmjd6<tm1Gbf> PMID:15615595
- Kat6a (K(lysine) acetyltransferase 6A): Kat6a<tm1Avo>/Kat6a<tm1Avo> PMID:16651658; Kat6a<tm1Avo>/Kat6a<+> PMID:22921202
- Kcnn4: Kcnn4<em1(IMPC)Ccpcz>/Kcnn4<em1(IMPC)Ccpcz>
- Kmt2e (lysine (K)-specific methyltransferase 2E): Kmt2e<tm1.1Hjf>/Kmt2e<tm1.1Hjf> PMID:18952892
- Lat (linker for activation of T cells): Lat<tm1Les>/Lat<tm1Les> PMID:10204488; Lat<tm2.1Lov>/Lat<tm2.1Lov> PMID:11457888; Lat<tm1.1Lov>/Lat<tm1.1Lov> PMID:12065840; 1 more
- Lcp2 (lymphocyte cytosolic protein 2): Lcp2<tm1.1Wz>/Lcp2<tm1.1Wz> PMID:19401562
- Lhcgr (luteinizing hormone/choriogonadotropin receptor): Lhcgr<tm1(KOMP)Vlcg>/Lhcgr<tm1(KOMP)Vlcg>
- Lig4 (ligase IV, DNA, ATP-dependent): Lig4<tm1Fwa>/Lig4<tm1Fwa> PMID:9823897; Lig4<tm2.1Fwa>/Lig4<tm2.1Fwa> PMID:20133615
- Lmna (lamin A): Lmna<tm1.1Otin>/Lmna<tm1.1Otin> PMID:22030750
- Lrfn2 (leucine rich repeat and fibronectin type III domain containing 2): Lrfn2<Tg(CD2-Myb/en)5Kmw>/Lrfn2<Tg(CD2-Myb/en)5Kmw> PMID:7926766
- Lrrc8a (leucine rich repeat containing 8A VRAC subunit A): Lrrc8a<tm1.1Geha>/Lrrc8a<tm1.1Geha> PMID:24752297
- Lyn (Lyn proto-oncogene, Src family tyrosine kinase): Lyn<tm1b(EUCOMM)Hmgu>/Lyn<tm1b(EUCOMM)Hmgu>
- Map3k14 (mitogen-activated protein kinase kinase kinase 14): Map3k14<aly>/Map3k14<aly> PMID:17986312
- Mdc1 (mediator of DNA damage checkpoint 1): Mdc1<Gt(OST441263)Lex>/Mdc1<Gt(OST441263)Lex> PMID:16427009
- Mir205hg (Mir205 host gene): Mir205hg<tm1.1Oers>/Mir205hg<tm1.1Oers> PMID:30982661
- Morc2a (microrchidia 2A): Morc2a<em1(IMPC)Wtsi>/Morc2a<em1(IMPC)Wtsi>
- Msi2 (musashi RNA-binding protein 2): Msi2<Gt(E035H03)Wrst>/Msi2<Gt(E035H03)Wrst> PMID:21613258
- Ncor1 (nuclear receptor co-repressor 1): Ncor1<tm1Rsd>/Ncor1<tm1Rsd> PMID:11030619
- Nfil3 (nuclear factor, interleukin 3, regulated): Nfil3<tm1.1(KOMP)Vlcg>/Nfil3<tm1.1(KOMP)Vlcg>
- Notch3 (notch 3): Notch3<tm1Khan>/Notch3<tm1Khan> PMID:15882997
- Pcsk5 (proprotein convertase subtilisin/kexin type 5): Pcsk5<vcc>/Pcsk5<vcc> PMID:18519639
- Pglyrp4 (peptidoglycan recognition protein 4): Pglyrp4<em1(IMPC)Ccpcz>/Pglyrp4<em1(IMPC)Ccpcz>
- Phf20 (PHD finger protein 20): Phf20<Gt(XN131)Byg>/Phf20<Gt(XN131)Byg> PMID:22072714
- Pole3 (polymerase (DNA directed), epsilon 3 (p17 subunit)): Pole3<em3Tbo>/Pole3<em3Tbo> PMID:32553171
- Ppm1d (protein phosphatase 1D magnesium-dependent, delta isoform): Ppm1d<tm1Lad>/Ppm1d<tm1Lad> PMID:11809801
- Prkdc (protein kinase, DNA activated, catalytic polypeptide): Prkdc<scid>/Prkdc<scid> PMID:6823332; Prkdc<scid>/Prkdc<scid> PMID:8806787; Prkdc<tm1Gcl>/Prkdc<tm1Gcl> PMID:9990036
- Psma8 (proteasome subunit alpha 8): Psma8<em1(IMPC)Tcp>/Psma8<em1(IMPC)Tcp>
- Ptpn6 (protein tyrosine phosphatase, non-receptor type 6): Ptpn6<me>/Ptpn6<me> PMID:1184950; Ptpn6<me-B2>/Ptpn6<me-B2> PMID:21435452
- Pwwp3a (PWWP domain containing 3A, DNA repair factor): Pwwp3a<em1(IMPC)Tcp>/Pwwp3a<em1(IMPC)Tcp>
- Rag1 (recombination activating 1): Rag1<tm1Mom>/Rag1<tm1Mom> PMID:16804066
- Rap1gds1 (RAP1, GTP-GDP dissociation stimulator 1): Rap1gds1<tm1Ytk>/Rap1gds1<tm1Ytk> PMID:10793158
- Recql4 (RecQ protein-like 4): Recql4<tm1Abe>/Recql4<tm1Abe> PMID:12915449
- Rhbdf1 (rhomboid 5 homolog 1): Rhbdf1<tm1.1Mfm>/Rhbdf1<tm1.1Mfm> PMID:23969955
- Ripply3 (ripply transcriptional repressor 3): Ripply3<tm1Sjt>/Ripply3<tm1Sjt> PMID:21177346
- Rpl27a (ribosomal protein L27A): Rpl27a<Sfa>/Rpl27a<+> PMID:21674502
- Rplp1 (ribosomal protein lateral stalk subunit P1): Rplp1<tm1.1Melt>/Rplp1<tm1.2Melt> PMID:24959908
- Rsad1 (radical S-adenosyl methionine domain containing 1): Rsad1<tm1.1(KOMP)Vlcg>/Rsad1<+>
- Runx1 (runt related transcription factor 1): Runx1<tm1Toku>/Runx1<tm1Toku> PMID:14504086; Runx1<tm3(Runx3)Toku>/Runx1<tm3(Runx3)Toku> PMID:15713794; Runx1<tm1Yg>/Runx1<tm1Yg> PMID:17626615
- Satb1 (special AT-rich sequence binding protein 1): Satb1<tm1Kos>/Satb1<tm1Kos> PMID:10716941
- Scr (scruffy): Scr/Scr
- Serpini2 (serine (or cysteine) peptidase inhibitor, clade I, member 2): Serpini2<pq>/Serpini2<pq> PMID:16184191
- Setd5 (SET domain containing 5): Setd5<tm1a(EUCOMM)Wtsi>/Setd5<+>
- sho (shorthead): sho/sho PMID:13893329
- Slc19a1 (solute carrier family 19 (folate transporter), member 1): Slc19a1<tm1Gold>/Slc19a1<tm1Gold> PMID:11266438
- Slc29a3 (solute carrier family 29 (nucleoside transporters), member 3): Slc29a3<em1(IMPC)Mbp>/Slc29a3<em1(IMPC)Mbp>
- Slc30a4 (solute carrier family 30 (zinc transporter), member 4): Slc30a4<em1(IMPC)Tcp>/Slc30a4<em1(IMPC)Tcp>
- Snai2 (snail family zinc finger 2): Snai2<tm2Grid>/Snai2<tm2Grid> PMID:12149208
- Snd1 (staphylococcal nuclease and tudor domain containing 1): Snd1<em1(IMPC)Tcp>/Snd1<+>
- Snrnp40: Snrnp40<em1Btlr>/Snrnp40<swp> PMID:31427773
- Socs1 (suppressor of cytokine signaling 1): Socs1<tm1Wehi>/Socs1<tm1Wehi> PMID:9826711
- Sp3 (trans-acting transcription factor 3): Sp3<tm1Sus>/Sp3<tm1Sus> PMID:12676787
- Spi1 (Spi-1 proto-oncogene): Spi1<tm1.3Dgt>/Spi1<tm1.3Dgt> PMID:16311598
- Spop (speckle-type BTB/POZ protein): Spop<tm1b(KOMP)Wtsi>/Spop<+>
- Stx7 (syntaxin 7): Stx7<em1(IMPC)Rbrc>/Stx7<em1(IMPC)Rbrc>
- sty: sty/sty PMID:1288897
- Tacc3 (transforming, acidic coiled-coil containing protein 3): Tacc3<tm1Jni>/Tacc3<tm1Jni> PMID:11847113
- Tbx1 (T-box 1): Tbx1<m1H>/Tbx1<m1H>
- Tmem248 (transmembrane protein 248): Tmem248<tm1.1(KOMP)Vlcg>/Tmem248<tm1.1(KOMP)Vlcg>
- Tmem74 (transmembrane protein 74): Tmem74<em1(IMPC)Tcp>/Tmem74<em1(IMPC)Tcp>
- Top2a (topoisomerase (DNA) II alpha): Top2a<em2(IMPC)Tcp>/Top2a<+>
- Trp53 (transformation related protein 53): Trp53<tm1.1Manf>/Trp53<tm1.1Manf> PMID:24013501
- Trp53bp1 (transformation related protein 53 binding protein 1): Trp53bp1<Gt(OST94324)Lex>/Trp53bp1<Gt(OST94324)Lex> PMID:12578828
- Trp53bp2 (transformation related protein 53 binding protein 2): Trp53bp2<tm1Xlu>/Trp53bp2<tm1Xlu> PMID:27447114
- Ttc7 (tetratricopeptide repeat domain 7): Ttc7<fsn>/Ttc7<fsn> PMID:7579418
- Ubd (ubiquitin D): Ubd<tm1b(EUCOMM)Wtsi>/Ubd<tm1b(EUCOMM)Wtsi>
- Upf3b (UPF3 regulator of nonsense transcripts homolog B (yeast)): Upf3b<em1(IMPC)Tcp>/Y; Upf3b<em1(IMPC)Tcp>/Upf3b<em1(IMPC)Tcp>
- Xrcc5 (X-ray repair complementing 5): Xrcc5<em1(IMPC)Ccpcz>/Xrcc5<em1(IMPC)Ccpcz>
- Xrcc6 (X-ray repair cross complementing 6): Xrcc6<tm1Gcl>/Xrcc6<tm1Gcl> PMID:9294146
- Zeb1 (zinc finger E-box binding homeobox 1): Zeb1<tm1Yhi>/Zeb1<tm1Yhi> PMID:9126927; Zeb1<Tw>/Zeb1<+> PMID:21980308

Further genes annotated to more specific terms (186):
Abl1, Adamts6, Aff1, Aire, Aldh1a2, Ap2b1, Apex2, Arb2a, Arhgap1, Arid5b, Atmin, Atr, awg, b2b1249Clo, b2b2187Clo, b2b2463Clo, b2b2588Clo, b2b2696.2Clo, b2b2736.2Clo, b2b2736Clo, b2b2821Clo, b2b2966Clo, b2b3077.2Clo, b2b3077Clo, b2b3121Clo,
b2b3260.2Clo, b2b3260Clo, b2b954Clo, Bag3, Bag4, Bcl11b, Bmp10, Braf, Cacna1a, Cacna2d2, Cacybp, Carm1, Cbfb, Cbl, Cbx4, Cd2ap, Cd3g, Cplane2, Csf1, Ctsd, Ctsl, Cxcr2, Cycs, Cyp11b1, Cys1,
Dab1, Dad1, Dclre1c, Dhrs7b, Dnajc11, Dock1, Dvl3, E2f4, Ednra, Eef1a2, Elavl1, Esr1, Ets1, Ewsr1, Fas, Fbln1, Fbxo7, Fen1, Fes, Fgf23, Foxh1, Fubp1, Fzd9, Gimap5, Glra1,
Gnas, Hax1, Hoxa1, Hr, Hydin, Ifng, Igh, Ikzf1, Il2rb, Il6st, Jarid2, Kdelr1, Kitl, Kl, Lama5, Lbr, Lck, Lrp2, Mdm2, Megf8, Mirc33, Nbn, Ncaph2, Nckap1l, Ndst1,
Nfat5, Nfkb2, Nfkbia, Nhej1, Nlk, nmf356, Nudcd3, Parl, Pax9, Pbx1, Pclaf, Pdgfrb, Pdia6, Pfdn1, Phc1, Pigv, Pik3cg, Pikfyve, Pknox1, Plxnd1, Pnp, Ppp3cb, Prkch, Psme4, Ptcra,
Ptpn2, Ptprc, Qrich1, Rabl3, Rag2, Rassf2, Relb, Rhoh, Rnaseh2b, Rora, Rorc, Rpl22, Rps27l, Rrm2b, sevr, Sgpl1, skp, Slc25a46, Slc46a2, Smad3, Smad7, Sp4, Spta1, Stk36, Stub1,
Tcf12, Tcf3, Tcf7, Tcirg1, Tcra, Tcrb, Tdp2, tga, Tle4, Tll1, Tnf, Tnfsf11, Tomm5, Tpp2, Traf2, Traf6, Trappc10, Trat1, Tsc22d3, Twist2, Twsg1, Vav1, Vegfa, Was, Whrn,
Wipf1, Wnt5a, Wrn, Wwox, Xrcc4, Zap70, Zbtb1, Zfp36, Zfp366, Zfp521, Zmpste24

Phenotype: small thymus
reduced size of the thymus
Identifier: MP:0000706
Synonyms: decreased thymus size; reduced thymus size
Parent terms: is a abnormal thymus size
Child terms with annotated genes: thymus hypoplasia (172); thymus atrophy (57); decreased thymus weight (35)
